Gene set: MP_ABNORMAL_PURKINJE_CELL_DENDRITE_MORPHOLOGY
Species: Mus musculus
Database: MSigDB 2026.2.Mm, Mammalian Phenotype Ontology
Description: any structural anomaly of the Purkinje cell body projections with hundreds of parallel spiny branches reaching up into the molecular layer
Exact source: MP:0008572

Members (57):
Ccnd2 Vim Twnk Tor1a Skor2 Dnm1 Ntrk2 Atxn1 Micu1 Cacna1a Bicd2 Atm Plaa Kcnj6 Acp2 Trpc3 Map1b Ankfy1 Marveld1 Sptbn2 Wdr81 Prex2 Foxp2 Bcl2l2 Slc25a46
Agtpbp1 Kif14 Prmt8 Camk4 Cend1 Myh10 Dgkg Sacs Cers1 Gas1 Zfp212 Stk38l Zfp423 Afg3l2 Npc1 Ip6k3 Myo5a Mapk8ip2 Grid2 Herc2 Nr1d1 Mtcl1 Cmya5 Stub1 Arcn1
Scyl1 Dab2ip Map1a Prkcg Rora Cadps2 Dpysl5
